Organism: Drosophila melanogaster
Source: Alliance of Genome Resources disease annotations
Evidence codes: IEA electronic annotation

Associated genes (2):
- btl (breathless): implicated via orthology, IEA based on FGFR3 (Hsa)
- htl (heartless): implicated via orthology, IEA based on FGFR3 (Hsa)

Disease: Crouzon syndrome-acanthosis nigricans syndrome
A syndrome characterized by Crouzon-like features, premature synostosis of cranial sutures, and acanthosis nigricans that has material basis in heterozygous missense mutation in the FGFR3 gene on chromosome 4p16.
Identifier: DOID:0111161
Synonyms: CAN; Crouzon-dermoskeletal syndrome; Crouzonodermoskeletal Syndrome; Crouzon syndrome with acanthosis nigricans
Parent terms: is a autosomal dominant disease; is a syndrome; is a Crouzon syndrome; is a acanthosis nigricans
